Organism: Homo sapiens
Source: Human Phenotype Ontology gene annotations

Genes with this phenotype in their diseases (6):
- TBXAS1 (thromboxane A synthase 1): ghosal hematodiaphyseal dysplasia (OMIM:231095)
- GREM1 (gremlin 1, DAN family BMP antagonist): Hereditary mixed polyposis syndrome (ORPHA:157794, frequent)
- BMPR1A (bone morphogenetic protein receptor type 1A): Juvenile polyposis of infancy (ORPHA:79076, frequent); Hereditary mixed polyposis syndrome (ORPHA:157794, frequent)
- CP (ceruloplasmin): Aceruloplasminemia (ORPHA:48818, very frequent)
- PTEN (phosphatase and tensin homolog): Juvenile polyposis of infancy (ORPHA:79076, frequent)
- DDX41 (DEAD-box helicase 41): DDX41-related hematologic malignancy predisposition syndrome (OMIM:616871)

Phenotype: Refractory anemia
Identifier: HP:0005505
Synonyms: Refractory anaemia
Parent terms: is a Anemia
